Relations of Homo sapiens FAM184B in curated interaction databases, through Pathway Commons

FAM184B interacts with ATXN3 (BioGRID) [PMID 29111377]; CFH (BioGRID) [PMID 34943047]; DISC1 (IntAct) [PMID 31413325]; DNAJC27 (BioGRID) [PMID 33957083]; FHIP1B (IntAct) [PMID 34882091]; MAPT (IntAct) [PMID 35063084]; PCM1 (BioGRID) [PMID 34079125]; RET (BioGRID) [PMID 34079125]; UBE2A (BioGRID) [PMID 28031328].